RING-like zinc finger domain binding (GO:0071535)
Rattus norvegicus, miEAA, GO Annotations indirect mature

microRNAs (2):
rno-miR-128-3p, rno-miR-199a-5p
